# selenocysteine-tRNA ligase activity

Organism: Macaca mulatta
Source: Gene Ontology annotations
Aspect: molecular function
Evidence codes: IEA electronic annotation

Catalysis of the reaction: tRNASec + L-Ser + ATP = Ser-tRNASec + AMP + diphosphate.

Genes annotated directly (1):
- SARS1 (seryl-tRNA synthetase 1): enables, IEA

Identifier: GO:0098619
Parent terms: is a aminoacyl-tRNA ligase activity
